identical protein binding (part 1 of 4)
Homo sapiens, Gene Ontology annotations

Binding to an identical protein or proteins.

Identifier: GO:0042802
Synonyms: isoform-specific homophilic binding
Parent terms: is a protein binding
Child terms with annotated genes: protein homodimerization activity (723)
Aspect: molecular function
Further genes annotated only to more specific terms: 429
Evidence codes: EXP inferred from experiment; IBA biological aspect of ancestor; IDA direct assay; IEA electronic annotation; IMP mutant phenotype; IPI physical interaction; ISS sequence or structural similarity; NAS non-traceable author statement; TAS traceable author statement

Genes annotated directly (1501):
- RAD51: enables, IPI with RAD51 PMID:12442171; IPI with RAD51 PMID:17515903; IPI with RAD51 PMID:17515904; IPI with RAD51 PMID:19622740; 7 more
- IL34: enables, IPI with IL34 PMID:22483114
- RTRAF: enables, IPI with RTRAF PMID:15147888; IPI with RTRAF PMID:24608264
- AGGF1: enables, IPI with AGGF1 PMID:22365833; IPI with AGGF1 PMID:25416956; IPI with AGGF1 PMID:39251607
- PHF1: enables, IPI with PHF1 PMID:29628311
- WRNIP1: enables, IPI with WRNIP1 PMID:15670210
- P2RX2: enables, IPI with P2RX2 PMID:15313628
- CASP6: enables, IPI with CASP6 PMID:20890311; IPI with CASP6 PMID:21988832; IPI with CASP6 PMID:25416956; IPI with CASP6 PMID:31515488; 1 more
- HNRNPH1: enables, IPI with HNRNPH1 PMID:32296183
- THOC1: enables, IPI with THOC1 PMID:22365833; IPI with THOC1 PMID:37020021
- HPRT1: enables, IPI with HPRT1 PMID:25416956; IPI with HPRT1 PMID:25502805; IPI with HPRT1 PMID:31515488; IPI with HPRT1 PMID:32296183; 2 more
- AQP4: enables, IPI with AQP4 PMID:19383790
- HEXB: enables, IDA PMID:6230359; IEA
- ALS2 (alsin Rho guanine nucleotide exchange factor ALS2): enables, IDA PMID:15247254
- PLA2G6: enables, IPI with PLA2G6 PMID:32296183
- NFIL3 (nuclear factor, interleukin 3 regulated): enables, IPI with NFIL3 PMID:20102225; IPI with NFIL3 PMID:23661758
- MAT1A: enables, IPI with MAT1A PMID:25416956; IPI with MAT1A PMID:32296183
- CLIP1: enables, IPI with CLIP1 PMID:17828275; IPI with CLIP1 PMID:17828277
- TPK1: enables, IPI with TPK1 PMID:25502805; IPI with TPK1 PMID:29892012; IPI with TPK1 PMID:31515488; IPI with TPK1 PMID:32296183
- HSCB: enables, IPI with HSCB PMID:24606901
- EIF2AK3: enables, IPI with EIF2AK3 PMID:11907036
- HTR2A: enables, IPI with HTR2A PMID:19279328; IPI with HTR2A PMID:28258217
- GOPC: enables, IPI with GOPC PMID:11707463; IEA
- BBOX1: enables, IPI with BBOX1 PMID:25416956; IPI with BBOX1 PMID:32296183
- APOBEC3G: enables, IPI with APOBEC3G PMID:11863358; IPI with APOBEC3G PMID:15152192; IPI with APOBEC3G PMID:20152150
- RNF4: enables, IPI with RNF4 PMID:24714598
- HACL1: enables, IPI with HACL1 PMID:16189514; IPI with HACL1 PMID:21708296; IPI with HACL1 PMID:25416956
- EMILIN3: enables, IPI with EMILIN3 PMID:32296183
- NECTIN4: enables, IPI with NECTIN4 PMID:22902367; IEA
- ZFYVE27: enables, IPI with ZFYVE27 PMID:23969831
- MAD1L1: enables, IPI with MAD1L1 PMID:16189514; IPI with MAD1L1 PMID:22493223; IPI with MAD1L1 PMID:27107012
- KCTD10: enables, IPI with KCTD10 PMID:32296183
- FAP: enables, IPI with FAP PMID:9065413
- LRP6: enables, IPI with LRP6 PMID:12897152; IPI with LRP6 PMID:21984209
- AIRE: enables, IPI with AIRE PMID:15712268; IPI with AIRE PMID:20185822; IPI with AIRE PMID:28540407; IEA
- MTPAP: enables, IPI with MTPAP PMID:21292163
- TDO2: enables, IPI with TDO2 PMID:24722188; IPI with TDO2 PMID:25416956; IPI with TDO2 PMID:32296183
- GRHL2: enables, IPI with GRHL2 PMID:12175488
- FUS: enables, IPI with FUS PMID:18509338; IPI with FUS PMID:23975937; IPI with FUS PMID:29439243; IPI with FUS PMID:29610493
- CLCNKA: enables, IPI with CLCNKA PMID:17562318
- DNAJB6: enables, IPI with DNAJB6 PMID:22366786
- SLC9B2: enables, IPI with SLC9B2 PMID:28071645
- SPATA18: enables, IPI with SPATA18 PMID:32296183
- DCTPP1: enables, IPI with DCTPP1 PMID:16169070; IPI with DCTPP1 PMID:16189514; IPI with DCTPP1 PMID:25416956; IPI with DCTPP1 PMID:32296183; 1 more
- VPS9D1: enables, IPI with VPS9D1 PMID:32296183
- USP4: enables, IPI with USP4 PMID:22001210
- MSTN: enables, IPI with MSTN PMID:23829672; IDA PMID:27625211; IPI with MSTN PMID:29330193; IEA
- RALYL: enables, IPI with RALYL PMID:16189514; IPI with RALYL PMID:19447967; IPI with RALYL PMID:25416956; IPI with RALYL PMID:32296183
- RAB3IP: enables, IPI with RAB3IP PMID:26258637
- SIRAL1: enables, IPI with SIRAL1 PMID:32296183
- TOR1A (torsin family 1 member A): enables, IPI with TOR1A PMID:20015956; IMP PMID:24930953; IEA
- FKBP8: enables, IPI with FKBP8 PMID:17024179
- AOC3: enables, IPI with AOC3 PMID:16046623
- DRD4: enables, IPI with DRD4 PMID:21184734; IPI with DRD4 PMID:21320289
- PRF1 (perforin 1): enables, IPI with PRF1 PMID:21037563; IPI with PRF1 PMID:21685908
- TYSND1: enables, IPI with TYSND1 PMID:22002062
- GHR: enables, IPI with GHR PMID:16116438
- CPAP (centrosome assembly and centriole elongation protein): enables, IPI with CPAP PMID:24076405
- CD28: enables, NAS PMID:3159820
- TP63: enables, IPI with TP63 PMID:10373484; IPI with TP63 PMID:12446779; IPI with TP63 PMID:19815500; IPI with TP63 PMID:21335238; 2 more
- MSI1: enables, IPI with MSI1 PMID:30367664; IEA
- PPM1H: enables, IPI with PPM1H PMID:32296183
- PACSIN3: enables, IPI with PACSIN3 PMID:32296183
- CD84: enables, IPI with CD84 PMID:17563375; IPI with CD84 PMID:35922511
- RPRD1B: enables, IPI with RPRD1B PMID:24997600; IPI with RPRD1B PMID:32296183; IEA
- PCBD1: enables, IPI with PCBD1 PMID:16189514; IPI with PCBD1 PMID:20211142; IPI with PCBD1 PMID:21516116; IPI with PCBD1 PMID:25416956; 2 more
- PARP1: enables, IPI with PARP1 PMID:14734561; IPI with PARP1 PMID:23481255
- HSBP1: enables, IPI with HSBP1 PMID:25416956; IPI with HSBP1 PMID:32296183
- S100A7A: enables, IDA PMID:21148126
- KIF9: enables, IPI with KIF9 (occurs in macrophage) PMID:21119006
- JAK2: enables, IPI with JAK2 PMID:21841788; IPI with JAK2 PMID:22820988
- MKLN1: enables, IPI with MKLN1 PMID:32296183; IEA
- MYBPC3: enables, IPI with MYBPC3 PMID:18201573
- CAP2: enables, IPI with CAP2 PMID:25416956; IPI with CAP2 PMID:32296183
- BRK1: enables, IDA PMID:18560548
- SEPTIN12: enables, IPI with SEPTIN12 PMID:25588830
- YWHAQ: enables, IPI with YWHAQ PMID:17085597; IEA
- TGM1: enables, IPI with TGM1 PMID:32296183
- IDE: enables, IPI with IDE PMID:17051221; IPI with IDE PMID:24847884; IEA
- RENBP: enables, IDA PMID:17234101; IDA PMID:9990133
- APOC2: enables, IPI with APOC2 PMID:28229588
- KCTD11: enables, IPI with KCTD11 PMID:27152988; IEA
- TNFAIP1: enables, IPI with TNFAIP1 PMID:25416956; IPI with TNFAIP1 PMID:32296183
- PSPH: enables, IPI with PSPH PMID:25416956; IPI with PSPH PMID:25502805; IPI with PSPH PMID:31515488
- DYNC1H1: enables, IDA PMID:28602352
- TARBP2: enables, IPI with TARBP2 PMID:20211142; IPI with TARBP2 PMID:25416956; IPI with TARBP2 PMID:32296183
- SH3GL2: enables, IPI with SH3GL2 PMID:16115810; IPI with SH3GL2 PMID:20404169; IPI with SH3GL2 PMID:25517094; IEA
- SMG9: enables, IPI with SMG9 PMID:20817927
- RPE: enables, IPI with RPE PMID:16189514; IPI with RPE PMID:20923965; IPI with RPE PMID:25416956; IPI with RPE PMID:32296183
- AOX1 (aldehyde oxidase 1): enables, IPI with AOX1 PMID:26322824
- APLP1: enables, IPI with APLP1 PMID:16193067; IPI with APLP1 PMID:21930949
- PAFAH1B3: enables, IPI with PAFAH1B3 PMID:16189514; IPI with PAFAH1B3 PMID:21516116; IPI with PAFAH1B3 PMID:25416956; IPI with PAFAH1B3 PMID:32296183
- BAG2: enables, IPI with BAG2 PMID:22365833; IPI with BAG2 PMID:25036637; IPI with BAG2 PMID:25416956
- CGGBP1: enables, IPI with CGGBP1 PMID:25416956; IPI with CGGBP1 PMID:32296183
- ACADVL: enables, IDA PMID:9461620; IDA PMID:9599005
- SSNA1: enables, IPI with SSNA1 PMID:21516116; IPI with SSNA1 PMID:25416956; IPI with SSNA1 PMID:27107012; IPI with SSNA1 PMID:32296183; 1 more
- GRIPAP1: enables, IPI with GRIPAP1 PMID:32296183
- YWHAH: enables, IPI with YWHAH PMID:17085597; IPI with YWHAH PMID:17979178; IEA
- OLR1: enables, IPI with OLR1 PMID:15939022; IPI with OLR1 PMID:19664054
- JUN: enables, IPI with JUN (occurs in chromatin) PMID:20102225; IPI with JUN (occurs in chromatin) PMID:25609649; IPI with JUN (occurs in chromatin) PMID:8662824
- KRTAP10-7: enables, IPI with KRTAP10-7 PMID:25416956
- WWOX: enables, IPI with WWOX PMID:32296183
- PNP: enables, IPI with PNP PMID:20212140; IPI with PNP PMID:25502805; IPI with PNP PMID:31515488; IPI with PNP PMID:32296183
- POU2F1: enables, IPI with POU2F1 PMID:32296183
- NT5C: enables, IPI with NT5C PMID:31515488; IPI with NT5C PMID:32296183
- ETHE1: enables, IPI with ETHE1 PMID:32296183
- APBA2: enables, IPI with APBA2 PMID:29578633
- ADAMTS5: enables, IPI with ADAMTS5 PMID:26668318
- STAT1: enables, IPI with STAT1 PMID:18591661; IPI with STAT1 PMID:8605877; IPI with STAT1 PMID:9630226
- ACACA: enables, IPI with ACACA PMID:20457939
- PRPF6: enables, IPI with PRPF6 PMID:16723661
- LNPK: enables, IDA PMID:27619977
- PIP: enables, IPI with PIP PMID:10713110
- PTPRM: enables, IPI with PTPRM PMID:10809770
- IFIT3: enables, IPI with IFIT3 PMID:16189514; IPI with IFIT3 PMID:21163940; IPI with IFIT3 PMID:21642987
- PDE2A: enables, IPI with PDE2A PMID:19828435; IEA
- CCL4: enables, IPI with UniProtKB:P13236 PMID:20959807
- PAICS: enables, IPI with PAICS PMID:16169070; IPI with PAICS PMID:16189514; IPI with PAICS PMID:21988832; IPI with PAICS PMID:25416956; 1 more
- DGKD: enables, IDA PMID:12084710; IPI with DGKD PMID:12200442; IPI with DGKD PMID:18334213
- ADAMTSL4: enables, IPI with ADAMTSL4 PMID:32296183
- PML (PML nuclear body scaffold): enables, IPI with PML PMID:32296183
- PRKD1: enables, IPI with PRKD1 PMID:10831594
- RBPMS2: enables, IPI with RBPMS2 PMID:32296183
- TPSAB1: enables, IPI with TPSAB1 PMID:29661938
- HARS1: enables, IPI with HARS1 PMID:22958643
- JAM3: enables, IPI with JAM3 PMID:21982860; IPI with JAM3 PMID:35922511; IEA
- COMMD1 (copper metabolism domain containing 1): enables, IPI with COMMD1 PMID:15799966
- CASP2: enables, IPI with CASP2 PMID:22531785; IPI with CASP2 PMID:25416956; IPI with CASP2 PMID:26871637; IPI with CASP2 PMID:31515488; 1 more
- C1R: enables, IPI with C1R PMID:20970424; IPI with C1R PMID:31749804
- FBN1: enables, IPI with FBN1 PMID:18448684; IPI with FBN1 PMID:24035709; IPI with FBN1 PMID:25034023
- ACTN2: enables, IPI with ACTN2 PMID:11101506; IPI with ACTN2 PMID:25416956; IPI with ACTN2 PMID:25433700; IPI with ACTN2 PMID:25502805; 3 more
- FLNB: enables, IPI with FLNB PMID:12393796
- APOE: enables, IDA PMID:4066713; IDA PMID:8340399
- TRIP13: enables, IPI with TRIP13 PMID:16169070; IPI with TRIP13 PMID:16189514; IPI with TRIP13 PMID:25416956; IPI with TRIP13 PMID:32296183; 1 more
- SIRT1: enables, IPI with SIRT1 PMID:15469825
- HMG20A: enables, IPI with HMG20A PMID:16189514; IPI with HMG20A PMID:20211142; IPI with HMG20A PMID:25416956; IPI with HMG20A PMID:32296183
- CRYZ: enables, IPI with CRYZ PMID:32296183
- NDEL1 (nudE neurodevelopment protein 1 like 1): enables, IPI with NDEL1 PMID:10931877; IPI with NDEL1 PMID:17997972; IPI with NDEL1 PMID:22843697; IPI with NDEL1 PMID:25416956; 2 more
- TXNRD1: enables, IDA PMID:8577704
- STAT5B: enables, IPI with STAT5B PMID:31175292
- GSS: enables, IPI with GSS PMID:21988832; IPI with GSS PMID:25416956; IPI with GSS PMID:26871637; IPI with GSS PMID:32296183
- NONO: enables, IPI with NONO (occurs in nucleus) PMID:16148043; IPI with NONO (occurs in nucleus) PMID:16189514; IPI with NONO (occurs in nucleus) PMID:21988832; IPI with NONO (occurs in nucleus) PMID:22416126; 2 more
- THAP7: enables, IPI with THAP7 PMID:25416956; IPI with THAP7 PMID:32296183
- SPATA13: enables, IPI with SPATA13 PMID:17145773
- KCNK12: enables, IDA PMID:25148687
- TRAF6: enables, IPI with TRAF6 PMID:19465916; IPI with TRAF6 PMID:21988832; IPI with TRAF6 PMID:22493164; IPI with TRAF6 PMID:25416956; 3 more
- TRIM23: enables, IPI with TRIM23 PMID:16189514; IPI with TRIM23 PMID:22493164; IPI with TRIM23 PMID:25416956; IPI with TRIM23 PMID:32296183
- NUCLEOLIN (nucleolin multifunctional protein): enables, IPI with NUCLEOLIN PMID:21575138
- CREBZF: enables, IPI with CREBZF PMID:16343488; IPI with CREBZF PMID:19690166; IPI with CREBZF PMID:20102225; IPI with CREBZF PMID:23661758
- LCE1B: enables, IPI with LCE1B PMID:32296183
- PHB2: enables, IPI with PHB2 PMID:31522117
- TRMT10C: enables, IPI with TRMT10C PMID:29880640
- RECQL5: enables, IPI with RECQL5 PMID:23748380
- SLC4A8 (solute carrier family 4 member 8): enables, IDA PMID:28935959; IEA
- RHCG: enables, IPI with RHCG PMID:20457942
- PKD2: enables, IPI with PKD2 PMID:19556541; IPI with PKD2 PMID:20168298; IPI with PKD2 PMID:21622852; IPI with PKD2 PMID:27768895; 4 more
- RNF31: enables, IPI with RNF31 PMID:29892012; IPI with RNF31 PMID:30561431
- ABCD1: enables, IPI with ABCD1 PMID:10551832
- APBA1: enables, IPI with APBA1 PMID:16007100; IPI with APBA1 PMID:36115835
- AGXT: enables, IPI with AGXT PMID:12899834; IPI with AGXT PMID:22529745; IPI with AGXT PMID:32296183
- PPCDC: enables, IDA PMID:14501115; IPI with PPCDC PMID:25416956; IPI with PPCDC PMID:26514574; IPI with PPCDC PMID:32296183
- TWNK: enables, IPI with TWNK PMID:18971204
- BAG6: enables, IPI with BAG6 PMID:24133212
- PYCARD: enables, IPI with PYCARD PMID:24630722; IPI with PYCARD PMID:25006247; IPI with PYCARD PMID:25416956; IPI with PYCARD PMID:29408806; 2 more
- MAP3K13: enables, IPI with MAP3K13 PMID:11163770
- M1AP: enables, IPI with M1AP PMID:25416956; IPI with M1AP PMID:32296183
- CRYAA: enables, IPI with CRYAA PMID:12601044; IPI with CRYAA PMID:16303126; IPI with CRYAA PMID:19651604; IPI with CRYAA PMID:22085609; 3 more
- PRMT5: enables, IPI with PRMT5 PMID:11756452; IPI with PRMT5 PMID:22365833; IPI with PRMT5 PMID:23071334
- SCUBE3: enables, IPI with SCUBE3 PMID:15234972
- HNRNPA1: enables, IPI with HNRNPA1 PMID:23455423; IPI with HNRNPA1 PMID:25009770
- SARM1: enables, IPI with SARM1 PMID:31439792
- CRP (C-reactive protein): enables, IPI with CRP PMID:16642000; IPI with CRP PMID:18786923; IPI with CRP PMID:19084272; IPI with CRP PMID:19680263; 1 more
- SORD: enables, IPI with SORD PMID:16189514; IPI with SORD PMID:21516116; IPI with SORD PMID:31515488; IPI with SORD PMID:32296183
- PRPS2 (phosphoribosyl pyrophosphate synthetase 2): enables, IPI with PRPS2 PMID:25416956
- MID2: enables, IPI with MID2 PMID:25416956; IPI with MID2 PMID:32296183
- CORO1B: enables, IDA PMID:16027158
- DRC12: enables, IPI with DRC12 PMID:32296183
- USP15: enables, IPI with USP15 PMID:22001210
- CLDN1: enables, IPI with CLDN1 PMID:25849148; ISS; IEA
- DDIT3: enables, EXP (has input DDIT3) PMID:18534616; IPI with DDIT3 PMID:20562859; IPI with DDIT3 PMID:23661758
- ESD: enables, IPI with ESD PMID:25416956; IPI with ESD PMID:31515488; IPI with ESD PMID:32296183
- TIPE1: enables, IPI with TIPE1 PMID:32296183
- TAF10: enables, IPI with TAF10 PMID:7923369
- PGBD1: enables, IPI with PGBD1 PMID:25416956; IPI with PGBD1 PMID:31515488; IPI with PGBD1 PMID:32296183
- ANGPTL7: enables, IDA PMID:11682471
- ZP3: enables, IPI with ZP3 PMID:26879157; IPI with ZP3 PMID:28886344
- ZBED1: enables, IPI with ZBED1 PMID:17209048; IPI with ZBED1 PMID:25416956; IPI with ZBED1 PMID:32296183
- RUFY1: enables, IPI with RUFY1 PMID:32296183
- APOH (apolipoprotein H): enables, IPI with APOH PMID:18822289; IPI with APOH PMID:19805618
- KCTD21: enables, IPI with KCTD21 PMID:21472142; IPI with KCTD21 PMID:32296183; IEA
- CCR5: enables, IPI with CCR5 PMID:18230715; IPI with CCR5 PMID:18632580; IPI with CCR5 PMID:23121557
- CHMP4A: enables, IPI with CHMP4A PMID:18209100
- MAP3K5: enables, IPI with MAP3K5 PMID:17937911; IPI with MAP3K5 PMID:19805025; IPI with MAP3K5 PMID:9743501
- IL12B: enables, IPI with IL12B PMID:7527811; IEA
- PTEN: enables, IPI with PTEN (occurs in nucleus; occurs in cytoplasm; occurs in membrane) PMID:24766807; IPI with PTEN PMID:26299948; IPI with PTEN (occurs in nucleus; occurs in cytoplasm; occurs in membrane) PMID:36115835
- FAS: enables, IPI with FAS PMID:21382479; IPI with FAS PMID:7536190; IPI with FAS PMID:7538908
- PYCR1: enables, IPI with PYCR1 PMID:16730026; IPI with PYCR1 PMID:2722838
- GFUS: enables, IPI with GFUS PMID:23774504; IPI with GFUS PMID:32296183
- ASPA: enables, IPI with ASPA PMID:16189514; IPI with ASPA PMID:17194761
- SMURF2: enables, IPI with SMURF2 PMID:15231748; IPI with SMURF2 PMID:17719543
- CD3G: enables, IDA PMID:14967045
- SHFL: enables, IPI with SHFL PMID:32296183
- ERG28: enables, IPI with ERG28 PMID:32296183
- CD69 (CD69 molecule): enables, IDA PMID:11101293
- TPCN2: enables, IPI with TPCN2 PMID:21903581; IDA PMID:30860481
- DPYSL2: enables, IPI with DPYSL2 PMID:21516116; IPI with DPYSL2 PMID:25416956; IPI with DPYSL2 PMID:29892012; IPI with DPYSL2 PMID:31515488; 1 more
- MLKL: enables, IPI with MLKL PMID:24316671
- PTPRG: enables, IPI with PTPRG PMID:19167335
- FCN2: enables, IPI with FCN2 PMID:19109177
- SPOPL: enables, IPI with SPOPL PMID:22632832
- DCTN2: enables, IPI with DCTN2 PMID:25416956; IPI with DCTN2 PMID:32296183
- STK4: enables, IPI with STK4 PMID:17517604; IPI with STK4 PMID:20562859; IPI with STK4 PMID:23386615; IPI with STK4 PMID:8702870
- GNPDA1: enables, IBA
- PRDX6: enables, IMP PMID:9587003
- LCE2C (late cornified envelope 2C): enables, IPI with LCE2C PMID:32296183
- TLR8: enables, IPI with TLR8 PMID:23520111; IPI with TLR8 PMID:25599397
- ZBED4: enables, IPI with ZBED4 PMID:17209048
- PRKRA: enables, IPI with PRKRA PMID:16169070; IPI with PRKRA PMID:21900206; IPI with PRKRA PMID:25416956; IPI with PRKRA PMID:32296183
- UAP1: enables, IPI with UAP1 PMID:25416956; IPI with UAP1 PMID:32296183
- TIGIT: enables, IPI with TIGIT PMID:27978489
- PTX3: enables, IPI with PTX3 PMID:20363749
- FCHO2: enables, IPI with FCHO2 PMID:17540576; IEA
- TMEM79: enables, IPI with TMEM79 PMID:21516116; IPI with TMEM79 PMID:25416956; IPI with TMEM79 PMID:32296183
- RPIA: enables, IPI with RPIA PMID:16189514; IPI with RPIA PMID:32296183
- SLAMF1: enables, IPI with SLAMF1 PMID:21217702; IPI with SLAMF1 PMID:21982860; IPI with SLAMF1 PMID:35922511; IEA
- LDHB: enables, IPI with LDHB PMID:25416956; IPI with LDHB PMID:25502805; IPI with LDHB PMID:31515488; IPI with LDHB PMID:32296183; 1 more
- RIOX2: enables, IPI with RIOX2 PMID:16189514; IPI with RIOX2 PMID:25416956; IPI with RIOX2 PMID:32296183
- AKT1: enables, IPI with AKT1 PMID:17554339; IPI with AKT1 PMID:35512704; IPI with AKT1 PMID:7891724
- TMX2: enables, IPI with TMX2 PMID:32296183
- TGFB3: enables, IDA PMID:18243111; IPI with TGFB3 PMID:19073914; IPI with TGFB3 PMID:21423151
- TGFB1: enables, IPI with TGFB1 PMID:21677751; IEA
- SCUBE1: enables, IDA PMID:12270931; IPI with SCUBE1 PMID:12270931
- C1orf50: enables, IPI with C1orf50 PMID:25416956; IPI with C1orf50 PMID:32296183
- IZUMO1: enables, IPI with IZUMO1 PMID:27309808
- KIF5B: enables, IPI with KIF5B PMID:17013387; IPI with KIF5B PMID:18004302
- OPN1MW: enables, IDA PMID:28402104
- SKP2: enables, IPI with SKP2 PMID:22770219
- ADSL: enables, IDA PMID:16973378; IEA
- MAPRE1 (microtubule associated protein RP/EB family member 1): enables, IPI with MAPRE1 PMID:25416956; IPI with MAPRE1 PMID:27107012; IPI with MAPRE1 PMID:31515488; IPI with MAPRE1 PMID:32296183
- MYRF: enables, IPI with MYRF PMID:23966832
- CD247: enables, IDA PMID:14967045; IPI with CD247 (occurs in nucleus) PMID:17055436; IPI with CD247 (occurs in nucleus) PMID:24502978
- TRIM34: enables, IPI with TRIM34 PMID:17156811; IEA
- HMBOX1: enables, IPI with HMBOX1 PMID:25416956; IPI with HMBOX1 PMID:32296183
- PMEL: enables, IPI with PMEL PMID:19666488; IPI with PMEL PMID:21106765
- CBY2: enables, IPI with CBY2 PMID:27107012; IPI with CBY2 PMID:32296183
- MICU1: enables, IPI with MICU1 PMID:24514027
- P2RX4: enables, IPI with P2RX4 PMID:9016352; IEA
- THAP1: enables, IPI with THAP1 PMID:16189514; IPI with THAP1 PMID:21516116; IPI with THAP1 PMID:25416956; IPI with THAP1 PMID:25910212; 1 more
- PC: enables, IPI with PC PMID:18297087; IPI with PC PMID:34547241
- COL1A2: enables, IDA PMID:17211858
- BCL10: enables, IPI with BCL10 PMID:10187771; IPI with BCL10 PMID:25416956; IPI with BCL10 PMID:32296183; IEA; 1 more
- L3MBTL3: enables, IPI with L3MBTL3 PMID:21516116; IPI with L3MBTL3 PMID:25416956; IPI with L3MBTL3 PMID:31515488; IPI with L3MBTL3 PMID:32296183
- EED: enables, IPI with EED (occurs in ESC/E(Z) complex) PMID:11124122
- YWHAB: enables, IPI with YWHAB PMID:17085597; IPI with YWHAB PMID:23622247; IEA
- TRPV3: enables, IPI with TRPV3 PMID:32572252; IPI with TRPV3 PMID:37648856; IPI with TRPV3 PMID:38691614
- FIS1: enables, IPI with FIS1 PMID:18353969; IPI with FIS1 PMID:18845145
- WTAP: enables, IPI with WTAP PMID:32296183
- DLAT: enables, IPI with DLAT PMID:18184587; IPI with DLAT PMID:18184588
- FBXW7: enables, IPI with FBXW7 PMID:21620836; IPI with FBXW7 PMID:23791182; IPI with FBXW7 PMID:35512704
- CHMP1B: enables, IPI with CHMP1B PMID:16730941; IPI with CHMP1B PMID:19525971
- C1QTNF6: enables, IPI with C1QTNF6 PMID:32041782; IEA
- TASP1 (taspase 1): enables, IPI with TASP1 PMID:16216576
- MCM6: enables, IPI with MCM6 PMID:15232106; IPI with MCM6 PMID:16189514
- YWHAE (tyrosine 3-monooxygenase/tryptophan 5-monooxygenase activation protein epsilon): enables, IPI with YWHAE PMID:17085597; IPI with YWHAE PMID:20936779; IEA
- CDH23: enables, IPI with CDH23 PMID:22879593
- SLC25A13: enables, IDA PMID:25410934
- ZNF408: enables, IPI with ZNF408 PMID:15231747; IPI with ZNF408 PMID:18255255; IPI with ZNF408 PMID:25416956; IPI with ZNF408 PMID:32296183
- KCTD12: enables, IPI with KCTD12 PMID:27152988; IPI with KCTD12 PMID:30814734; IEA
- CLK2: enables, IPI with CLK2 PMID:25416956; IPI with CLK2 PMID:32296183
- SLC39A4: enables, IDA PMID:30874431; IEA
- TLR1: enables, IPI with TLR1 PMID:23155421
- CDYL: enables, IPI with CDYL PMID:32296183
- NELL2: enables, IDA PMID:32198364; IEA
- LMNB2: enables, IPI with LMNB2 PMID:32296183
- CEACAM5: enables, IPI with CEACAM5 PMID:10864933; IPI with CEACAM5 PMID:18086185; IDA PMID:26483485; IPI with CEACAM5 PMID:26483485
- RNASEL: enables, IPI with RNASEL PMID:24578532
- UBQLN1: enables, IPI with UBQLN1 PMID:16189514; IPI with UBQLN1 PMID:16713569; IPI with UBQLN1 PMID:25416956
- CLDN19: enables, IDA PMID:28028216; ISS
- GAD1: enables, IDA PMID:17384644
- MCU: enables, IPI with MCU PMID:21685886; IPI with MCU PMID:29995857
- DCP1A: enables, IPI with DCP1A PMID:16364915; IPI with DCP1A PMID:19966221
- BLOC1S6: enables, IPI with BLOC1S6 PMID:15102850; IPI with BLOC1S6 PMID:16189514; IPI with BLOC1S6 PMID:25416956
- ITPA: enables, IPI with ITPA PMID:25416956; IPI with ITPA PMID:32296183
- ZBP1: enables, IPI with ZBP1 PMID:19095800
- RIPK1: enables, EXP (has input RIPK1) PMID:22817896; IPI with RIPK1 PMID:22817896; IPI with RIPK1 PMID:23473668; IPI with RIPK1 PMID:25416956; 1 more
- COL1A1: enables, IDA PMID:17211858; IEA
- CTBP2: enables, IPI with CTBP2 PMID:32296183
- SERPINC1: enables, IPI with SERPINC1 PMID:18923394; IPI with SERPINC1 PMID:28743742
- SCHIP1: enables, IPI with SCHIP1 PMID:10669747; IPI with SCHIP1 PMID:20195357
- KDR: enables, IPI with KDR PMID:17293873; IPI with KDR PMID:20080685; IPI with KDR PMID:20660291
- LEPR: enables, IPI with LEPR PMID:20347812
- KCTD5: enables, IPI with KCTD5 PMID:27152988
- IL6ST (interleukin 6 cytokine family signal transducer): enables, IPI with IL6ST PMID:24501689
- FABP5 (fatty acid binding protein 5): enables, IDA PMID:24531463
- UMPS: enables, IPI with UMPS PMID:18184586
- ALAD: enables, IPI with ALAD PMID:11032836; IEA
- AHI1: enables, IPI with AHI1 PMID:23532844
- CRLF3: enables, IPI with CRLF3 PMID:25416956; IPI with CRLF3 PMID:32296183
- QPRT: enables, IPI with QPRT PMID:17868694; IPI with QPRT PMID:24038671; IPI with QPRT PMID:26805589; IPI with QPRT PMID:32296183
- COL18A1: enables, IPI with COL18A1 PMID:16269408
- TRIM3 (tripartite motif containing 3): enables, IPI with TRIM3 PMID:32296183
- HLA-G: enables, IPI with HLA-G PMID:16455647; IPI with HLA-G PMID:18550825; IPI with HLA-G PMID:22802125; IPI with HLA-G PMID:28348268
- PIP4K2C: enables, IPI with PIP4K2C PMID:18255255
- NECTIN2: enables, IPI with NECTIN2 PMID:21982860; IPI with NECTIN2 PMID:22902367; IPI with NECTIN2 PMID:22927415; IPI with NECTIN2 PMID:23758976; 2 more
- S100A4: enables, IPI with S100A4 PMID:20421509; IPI with S100A4 PMID:22483112; IEA
- GPX4: enables, IMP PMID:17630701
- SKI: enables, IPI with SKI PMID:8514802
- MAVS: enables, IDA PMID:16127453; IDA PMID:26803627
- MRI1: enables, IPI with MRI1 PMID:16189514; IPI with MRI1 PMID:19447967; IPI with MRI1 PMID:25416956; IPI with MRI1 PMID:32296183
- ESYT2: enables, IPI with ESYT2 PMID:23791178; IPI with ESYT2 PMID:24847877
- MIPOL1: enables, IPI with MIPOL1 PMID:25416956; IPI with MIPOL1 PMID:32296183
- TK1: enables, IPI with TK1 PMID:21900206; IPI with TK1 PMID:22385435
- GRIN3A: enables, IPI with GRIN3A PMID:17997397
- GRHL1: enables, IPI with GRHL1 PMID:12175488
- ZHX2: enables, IPI with ZHX2 PMID:12741956
- ZFYVE26: enables, IPI with ZFYVE26 PMID:40175557
- GCC2: enables, IPI with GCC2 PMID:18243103
- ALB: enables, IPI with ALB PMID:15174051; IPI with ALB PMID:26554815
- SDF4: enables, ISS PMID:17442889
- TPCN1 (two pore segment channel 1): enables, IPI with TPCN1 PMID:21903581; IEA
- HAS2: enables, IDA PMID:20507985
- GIMAP2: enables, IPI with GIMAP2 PMID:21059949
- TCL1A (TCL1 family AKT coactivator A): enables, IDA PMID:10983986; IPI with TCL1A PMID:25416956; IPI with TCL1A PMID:32296183
- SOX13: enables, IPI with SOX13 PMID:10871192
- APPL2: enables, IPI with APPL2 PMID:18034774
- ZMAT4: enables, IPI with ZMAT4 PMID:32296183
- CCNB1IP1: enables, IPI with CCNB1IP1 PMID:16189514; IPI with CCNB1IP1 PMID:25416956; IPI with CCNB1IP1 PMID:31515488
- CREB5: enables, IPI with CREB5 PMID:32296183
- BABAM1: enables, IPI with BABAM1 PMID:37398436
- GDF5: enables, IPI with GDF5 PMID:25174448
- GRB10: enables, IPI with GRB10 PMID:19648926; IPI with GRB10 PMID:32296183
- ASL: enables, IPI with ASL PMID:21988832; IPI with ASL PMID:25416956; IPI with ASL PMID:25502805; IPI with ASL PMID:31515488; 1 more
- C1QTNF9: enables, IPI with C1QTNF9 PMID:19666007
- RABAC1: enables, IPI with RABAC1 PMID:16169070; IPI with RABAC1 PMID:16189514; IPI with RABAC1 PMID:19060904; IPI with RABAC1 PMID:21900206; 1 more
- PRPF31 (pre-mRNA processing factor 31): enables, IPI with PRPF31 PMID:32296183
- SDSL: enables, IPI with SDSL PMID:16189514; IPI with SDSL PMID:25416956; IPI with SDSL PMID:31515488; IPI with SDSL PMID:32296183
- TMCC1: enables, IPI with TMCC1 PMID:24454821
- ANGPT1: enables, IPI with ANGPT1 PMID:29106382
- OTOP1: enables, ISS; IBA
- HJURP: enables, IPI with HJURP PMID:23771058
- MVK: enables, IPI with MVK PMID:16189514; IPI with MVK PMID:25502805; IPI with MVK PMID:26871637; IPI with MVK PMID:31515488; 2 more
- GSTM3: enables, IPI with GSTM3 PMID:16189514; IPI with GSTM3 PMID:19060904; IPI with GSTM3 PMID:21516116; IPI with GSTM3 PMID:31515488; 2 more
- CASTOR2: enables, IDA PMID:26972053; IPI with CASTOR2 PMID:26972053; IEA
- SEC13: enables, IPI with SEC13 PMID:18160040; IPI with SEC13 PMID:27194810
- TRADD (TNFRSF1A associated via death domain): enables, IPI with TRADD PMID:11684708; IPI with TRADD PMID:30561431; IPI with TRADD PMID:7758105
- LTC4S: enables, IPI with LTC4S PMID:15530365; IPI with LTC4S PMID:17632546; IPI with LTC4S PMID:17632548
- TRIM21: enables, IPI with TRIM21 PMID:17156811; IPI with TRIM21 PMID:22493164; IPI with TRIM21 PMID:22829933; IPI with TRIM21 PMID:25416956; 2 more
- ZBTB21: enables, IPI with ZBTB21 PMID:15629158
- CREB3: enables, IPI with CREB3 PMID:21516116; IPI with CREB3 PMID:23661758
- DYNLT1: enables, IPI with DYNLT1 PMID:17965411
- BIRC5: enables, IPI with BIRC5 PMID:16291752; IPI with BIRC5 PMID:17099693; IPI with BIRC5 PMID:23251006
- CFH: enables, IPI with CFH PMID:19505476; IPI with CFH PMID:19850925; IPI with CFH PMID:26468283
- SOX10: enables, IPI with SOX10 PMID:11029584
- SDC1: enables, IPI with SDC1 PMID:18093920; IPI with SDC1 PMID:32664515
- PCYT1B: enables, IPI with PCYT1B PMID:32296183
- HNRNPCL1: enables, IPI with HNRNPCL1 PMID:32296183
- PSTPIP1: enables, IPI with PSTPIP1 PMID:17964261; IPI with PSTPIP1 PMID:35152348
- FBXO28: enables, IPI with FBXO28 PMID:32296183
- TRIM55: enables, IPI with TRIM55 PMID:22493164
- SNX1: enables, IPI with SNX1 PMID:11102511; IPI with SNX1 PMID:23085988
- TSLIG3B: enables, IDA PMID:28040436
- RAD18: enables, IDA PMID:25023518
- DYRK1A: enables, IPI with DYRK1A PMID:23665168
- CCL5 (C-C motif chemokine ligand 5): enables, IPI with CCL5 PMID:15530372; IPI with CCL5 PMID:21827949; IPI with CCL5 PMID:23480650; IPI with CCL5 PMID:28381538
- KRTAP4-2: enables, IPI with KRTAP4-2 PMID:32296183
- TMEM14B: enables, IPI with TMEM14B PMID:32296183
- RIGI: enables, IPI with RIGI PMID:17190814; IPI with RIGI PMID:20581823; IPI with RIGI PMID:21102435; IPI with RIGI PMID:24590070; 1 more
- PLEKHA4: enables, IPI with PLEKHA4 PMID:32296183
- MALT1: enables, IPI with MALT1 PMID:22158899
- OXSR1: enables, IPI with OXSR1 PMID:16832045
- CD4: enables, IPI with CD4 PMID:9168119
- IKBKG: enables, IPI with IKBKG PMID:18462684; IPI with IKBKG PMID:20211142; IPI with IKBKG PMID:21988832; IPI with IKBKG PMID:30561431; 1 more
- LCE1F (late cornified envelope 1F): enables, IPI with LCE1F PMID:32296183
- ALDOB: enables, IPI with ALDOB PMID:10625657
- DNMT3A: enables, IPI with DNMT3A PMID:24656771
- CASP9: enables, IPI with CASP9 PMID:15941357
- SDCBP: enables, IPI with SDCBP PMID:22673509; IPI with SDCBP PMID:32296183
- EWSR1: enables, IPI with EWSR1 PMID:21988832; IPI with EWSR1 PMID:23975937
- SLC9A3: enables, IDA PMID:35613257
- CLCN5: enables, IPI with CLCN5 PMID:17195847
- TRIM39: enables, IPI with TRIM39 PMID:16189514; IPI with TRIM39 PMID:21516116; IPI with TRIM39 PMID:22493164; IPI with TRIM39 PMID:25416956; 1 more
- SDC2: enables, IPI with SDC2 PMID:18093920; IPI with SDC2 PMID:21988832
- SEPTIN2: enables, IPI with SEPTIN2 PMID:17637674
- HNRNPCL2: enables, IPI with HNRNPCL2 PMID:32296183
- DGAT1: enables, IPI with DGAT1 PMID:32433610; IPI with DGAT1 PMID:32433611
- ZNF572: enables, IPI with ZNF572 PMID:32296183
- LRRK1: enables, IPI with LRRK1 PMID:19712061; IPI with LRRK1 PMID:22952686
- RASGRP1: enables, IPI with RASGRP1 PMID:23908768
- FLAD1: enables, IPI with FLAD1 PMID:16189514; IPI with FLAD1 PMID:25416956; IPI with FLAD1 PMID:31515488; IPI with FLAD1 PMID:32296183
- IST1: enables, IPI with IST1 PMID:19525971
- BIRC2: enables, IPI with BIRC2 PMID:22493164; IPI with BIRC2 PMID:25383668; IPI with BIRC2 PMID:30561431; IPI with BIRC2 PMID:31515488
- ALAS1 (5'-aminolevulinate synthase 1): enables, IPI with ALAS1 PMID:25416956; IPI with ALAS1 PMID:32296183
- BST2: enables, IPI with BST2 PMID:19879838; IPI with BST2 PMID:20880831; IPI with BST2 PMID:20940320
- RASSF1 (Ras association domain family member 1): enables, IPI with RASSF1 PMID:11857081; IPI with RASSF1 PMID:20920251
